# FEZF2+ OR1L8+ Layer 5-6 Glutamatergic Neuron CL0000679

Organism: Homo sapiens
Source: Enrichr library Azimuth Cell Types 2021
Set type: marker genes of a cell type
Resource: https://azimuth.hubmapconsortium.org/

Genes (10):
- RBM20 (RNA binding motif protein 20)
- FEZF2 (FEZ family zinc finger 2)
- SYT6 (synaptotagmin 6)
- KCNC2 (potassium voltage-gated channel subfamily C member 2)
- PLXDC2 (plexin domain containing 2)
- KIAA1217 (KIAA1217)
- OR1L8 (olfactory receptor family 1 subfamily L member 8)
- MCTP2 (multiple C2 and transmembrane domain containing 2)
- CTNND2 (catenin delta 2)
- SULF1 (sulfatase 1)
